Organism: Mus musculus
Source: miEAA, GO Annotations indirect mature

microRNAs (8):
mmu-miR-15a-5p, mmu-miR-541-5p, mmu-miR-106a-5p, mmu-miR-20a-5p, mmu-miR-17-5p, mmu-miR-135a-5p, mmu-miR-200b-3p, mmu-miR-16-5p

microRNA set: negative regulation of blood circulation (GO:1903523)
